# TG(20:0/20:2n6/18:4(6Z,9Z,12Z,15Z))

Organism: Homo sapiens
Source: Harmonizome dataset HMDB Metabolites of Enzymes
Set type: metabolite
Association: protein-metabolite associations by manual literature curation
Measurement: association by literature curation

Genes (34):
- LIPF (lipase F, gastric type)
- DGAT2 (diacylglycerol O-acyltransferase 2)
- APOC3 (apolipoprotein C3)
- MTTP (microsomal triglyceride transfer protein)
- MOGAT1 (monoacylglycerol O-acyltransferase 1)
- CPT1A (carnitine palmitoyltransferase 1A)
- CPT1B (carnitine palmitoyltransferase 1B)
- DGAT1 (diacylglycerol O-acyltransferase 1)
- APOB (apolipoprotein B)
- PNLIPRP1 (pancreatic lipase related protein 1)
- MOGAT2 (monoacylglycerol O-acyltransferase 2)
- PNPLA3 (patatin like domain 3, 1-acylglycerol-3-phosphate O-acyltransferase)
- APOA1 (apolipoprotein A1)
- LIPC (lipase C, hepatic type)
- SLC27A1 (solute carrier family 27 member 1)
- P4HB (prolyl 4-hydroxylase subunit beta)
- PNPLA4 (patatin like domain 4, phospholipase and triacylglycerol lipase)
- CEL (carboxyl ester lipase)
- PLB1 (phospholipase B1)
- CES1 (carboxylesterase 1)
- MOGAT3 (monoacylglycerol O-acyltransferase 3)
- APOA5 (apolipoprotein A5)
- APOE (apolipoprotein E)
- MGLL (monoglyceride lipase)
- LPL (lipoprotein lipase)
- PNLIP (pancreatic lipase)
- PNLIPRP2 (pancreatic lipase related protein 2 (gene/pseudogene))
- LIPE (lipase E, hormone sensitive type)
- CPT2 (carnitine palmitoyltransferase 2)
- CETP (cholesteryl ester transfer protein)
- CD36 (CD36 molecule (CD36 blood group))
- APOA4 (apolipoprotein A4)
- LIPG (lipase G, endothelial type)
- LIPA (lipase A, lysosomal acid type)

Link: http://www.hmdb.ca/metabolites/HMDB45939
